Disease: spinal muscular atrophy, type IV
Species: Homo sapiens
Database: GenCC gene-disease validity submissions
Identifier: MONDO:0010056

Genes (1):
- SMN1 (survival of motor neuron 1, telomeric): strong (autosomal recessive, Genomics England PanelApp); strong (autosomal recessive, Labcorp Genetics (formerly Invitae)) PMID:10205265 PMID:14705979; supportive (autosomal recessive, Orphanet) PMID:20301526
